Gene list: Norovirus Hu/GII-4/CGMH05/2006/TW full_polyprotein 1..1699
Species: Homo sapiens
Database: Enrichr library Virus-Host PPI P-HIPSTer 2020
Set type: human proteins that interact, or are predicted to interact, with a virus or viral protein
Resource: http://phipster.org/

Genes (55):
- ABL1 (ABL proto-oncogene 1, non-receptor tyrosine kinase)
- APP (amyloid beta precursor protein)
- ATM (ATM serine/threonine kinase)
- BAG3 (BAG cochaperone 3)
- BRCA1 (BRCA1 DNA repair associated)
- CALR (calreticulin)
- CBX5 (chromobox 5)
- CD8A (CD8 subunit alpha)
- CDK2 (cyclin dependent kinase 2)
- CSNK2A1 (casein kinase 2 alpha 1)
- CTNNB1 (catenin beta 1)
- CUL1 (cullin 1)
- CUL3 (cullin 3)
- DIAPH1 (diaphanous related formin 1)
- ELAVL1 (ELAV like RNA binding protein 1)
- EP300 (EP300 lysine acetyltransferase)
- ESR1 (estrogen receptor 1)
- EVL (Enah/Vasp-like)
- EZR (ezrin)
- F2 (coagulation factor II, thrombin)
- FASLG (Fas ligand)
- FN1 (fibronectin 1)
- GRB2 (growth factor receptor bound protein 2)
- GSK3B (glycogen synthase kinase 3 beta)
- HSP90AA1 (heat shock protein 90 alpha family class A member 1)
- HSP90AB1 (heat shock protein 90 alpha family class B member 1)
- LILRB1 (leukocyte immunoglobulin like receptor B1)
- MSN (moesin)
- NPM1 (nucleophosmin 1)
- PAICS (phosphoribosylaminoimidazole carboxylase and phosphoribosylaminoimidazolesuccinocarboxamide synthase)
- PFAS (phosphoribosylformylglycinamidine synthase)
- PLEC (plectin)
- SFN (stratifin)
- SQSTM1 (sequestosome 1)
- SRC (SRC proto-oncogene, non-receptor tyrosine kinase)
- SRPK2 (SRSF protein kinase 2)
- STAT1 (signal transducer and activator of transcription 1)
- STAT3 (signal transducer and activator of transcription 3)
- SUMO2 (small ubiquitin like modifier 2)
- TAP2 (transporter 2, ATP binding cassette subfamily B member)
- TERF1 (telomeric repeat binding factor 1)
- TERF2 (telomeric repeat binding factor 2)
- TK1 (thymidine kinase 1)
- TP53 (tumor protein p53)
- TRAF2 (TNF receptor associated factor 2)
- TRIB3 (tribbles pseudokinase 3)
- VARS1 (valyl-tRNA synthetase 1)
- VCAM1 (vascular cell adhesion molecule 1)
- VCP (valosin containing protein)
- YWHAB (tyrosine 3-monooxygenase/tryptophan 5-monooxygenase activation protein beta)
- YWHAE (tyrosine 3-monooxygenase/tryptophan 5-monooxygenase activation protein epsilon)
- YWHAG (tyrosine 3-monooxygenase/tryptophan 5-monooxygenase activation protein gamma)
- YWHAH (tyrosine 3-monooxygenase/tryptophan 5-monooxygenase activation protein eta)
- YWHAQ (tyrosine 3-monooxygenase/tryptophan 5-monooxygenase activation protein theta)
- YWHAZ (tyrosine 3-monooxygenase/tryptophan 5-monooxygenase activation protein zeta)
